Organism: Homo sapiens
Source: TFLink, small- and large-scale evidence (part 2 of 4)

Targets, continued:
EHD1, EHD2, EHD3, EHD4, EHF, EHHADH, EHMT1, EHMT2, EI24, EID1, EID2B, EIF1, EIF1AD, EIF1AX, EIF1B, EIF2A, EIF2AK1, EIF2AK2, EIF2AK3, EIF2AK4, EIF2B1, EIF2B2, EIF2B3, EIF2B4, EIF2B5,
EIF2D, EIF2S1, EIF2S2, EIF2S3, EIF2S3B, EIF3A, EIF3B, EIF3D, EIF3E, EIF3F, EIF3G, EIF3H, EIF3I, EIF3J, EIF3K, EIF3L, EIF3M, EIF4A1, EIF4A2, EIF4A3, EIF4B, EIF4E, EIF4E1B, EIF4E2, EIF4E3,
EIF4EBP1, EIF4EBP2, EIF4EBP3, EIF4ENIF1, EIF4G1, EIF4G2, EIF4G3, EIF4H, EIF5, EIF5A, EIF5A2, EIF5B, EIF6, EIPR1, ELAC1, ELAC2, ELAPOR1, ELAPOR2, ELAVL1, ELAVL2, ELF1, ELF2, ELF3, ELF4, ELF5,
ELK1, ELK3, ELK4, ELL, ELL2, ELL3, ELMO1, ELMO2, ELMOD2, ELMOD3, ELOA, ELOB, ELOC, ELOF1, ELOVL1, ELOVL2, ELOVL3, ELOVL4, ELOVL5, ELOVL6, ELOVL7, ELP1, ELP2, ELP3, ELP4,
ELP5, ELP6, EMB, EMC1, EMC10, EMC2, EMC3, EMC4, EMC6, EMC7, EMC8, EMC9, EMD, EME1, EME2, EMG1, EMID1, EMILIN1, EMILIN2, EML1, EML2, EML3, EML4, EML5, EML6,
EMP1, EMP2, EMP3, EMSY, EN2, ENAH, ENC1, ENDOD1, ENDOG, ENDOV, ENG, ENGASE, ENHO, ENKD1, ENKUR, ENO1, ENO2, ENO3, ENO4, ENOPH1, ENOSF1, ENOX1, ENOX2, ENPP1, ENPP3,
ENPP4, ENPP5, ENSA, ENTPD2, ENTPD4, ENTPD5, ENTPD6, ENTPD7, ENTPD8, ENTR1, ENTREP3, ENY2, EOGT, EOLA1, EOLA2, EOMES, EP300, EP400, EP400P1, EPAS1, EPB41, EPB41L1, EPB41L2, EPB41L4A, EPB41L4B,
EPB41L5, EPB42, EPC1, EPC2, EPCAM, EPCIP, EPDR1, EPG5, EPHA1, EPHA10, EPHA2, EPHA4, EPHA6, EPHA7, EPHA8, EPHB1, EPHB2, EPHB3, EPHB4, EPHB6, EPHX1, EPHX2, EPM2A, EPM2AIP1, EPN1,
EPN2, EPN3, EPOR, EPPK1, EPRS1, EPS15, EPS15L1, EPS8, EPS8L1, EPS8L2, EPS8L3, ERAL1, ERAP1, ERBB2, ERBB3, ERBB4, ERBIN, ERC1, ERCC1, ERCC2, ERCC3, ERCC4, ERCC5, ERCC6, ERCC6L,
ERCC6L2, ERCC8, EREG, ERF, ERFE, ERG, ERG28, ERGIC1, ERGIC2, ERGIC3, ERH, ERI1, ERI2, ERI3, ERICH1, ERICH4, ERICH5, ERICH6, ERLEC1, ERLIN1, ERLIN2, ERLN, ERMAP, ERMARD, ERMP1,
ERN1, ERN2, ERO1A, ERO1B, ERP29, ERP44, ERRFI1, ERV3-1, ERVK3-1, ERVMER34-1, ESAM, ESCO1, ESCO2, ESD, ESF1, ESPL1, ESPN, ESPNL, ESR1, ESR2, ESRP1, ESRP2, ESRRA, ESRRB, ESS2,
ESYT1, ESYT2, ESYT3, ETAA1, ETF1, ETFA, ETFB, ETFBKMT, ETFDH, ETFRF1, ETHE1, ETNK1, ETNK2, ETNPPL, ETS1, ETS2, ETV1, ETV2, ETV3, ETV4, ETV5, ETV6, EVA1B, EVA1C, EVC,
EVC2, EVI5, EVI5L, EVL, EVPL, EWSR1, EXD1, EXD2, EXD3, EXO1, EXO5, EXOC1, EXOC2, EXOC3, EXOC3L1, EXOC3L2, EXOC3L4, EXOC4, EXOC5, EXOC6, EXOC6B, EXOC7, EXOC8, EXOG, EXOSC1,
EXOSC10, EXOSC2, EXOSC3, EXOSC4, EXOSC5, EXOSC6, EXOSC7, EXOSC8, EXOSC9, EXPH5, EXT1, EXT2, EXTL1, EXTL2, EXTL3, EYA1, EYA2, EYA3, EYA4, EZH1, EZH2, EZR, F11R, F12, F2,
F2R, F2RL1, F2RL3, F3, F8, FA2H, FAABTP, FAAH, FAAP100, FAAP20, FAAP24, FABP3, FABP5, FADD, FADS1, FADS2, FADS3, FAF1, FAF2, FAH, FAHD1, FAHD2A, FAHD2B, FAIM, FAIM2,
FAM107B, FAM110A, FAM110B, FAM110C, FAM111A, FAM111B, FAM114A1, FAM114A2, FAM117A, FAM117B, FAM120A, FAM120AOS, FAM120B, FAM120C, FAM124A, FAM124B, FAM131A, FAM131C, FAM133B, FAM135A, FAM13A, FAM13B, FAM149B1, FAM151B, FAM156A,
FAM161A, FAM161B, FAM162A, FAM168A, FAM168B, FAM171A1, FAM171A2, FAM171B, FAM174A, FAM174B, FAM174C, FAM177A1, FAM178B, FAM181B, FAM182B, FAM184A, FAM184B, FAM185A, FAM186B, FAM187A, FAM193A, FAM193B, FAM199X, FAM204A, FAM209A,
FAM20B, FAM20C, FAM216A, FAM217B, FAM218A, FAM219A, FAM219B, FAM220A, FAM221A, FAM221B, FAM222A, FAM222B, FAM227A, FAM227B, FAM228A, FAM228B, FAM229A, FAM229B, FAM234A, FAM234B, FAM241A, FAM241B, FAM24B, FAM32A, FAM3A,
FAM3C, FAM43A, FAM43B, FAM47E, FAM50A, FAM50B, FAM53A, FAM53B, FAM53C, FAM76A, FAM76B, FAM78A, FAM78B, FAM81A, FAM86B1, FAM86B2, FAM86C1P, FAM89A, FAM89B, FAM8A1, FAM90A1, FAM91A1, FAN1, FANCA, FANCB,
FANCC, FANCD2, FANCE, FANCG, FANCI, FANCL, FANCM, FANK1, FAP, FAR1, FARP2, FARS2, FARSA, FARSB, FAS, FASN, FASTK, FASTKD1, FASTKD2, FASTKD3, FASTKD4, FASTKD5, FAT1, FAU, FAXC,
FAXDC2, FBF1, FBH1, FBL, FBLN2, FBLN5, FBLN7, FBN1, FBN3, FBP1, FBRS, FBRSL1, FBXL12, FBXL13, FBXL14, FBXL15, FBXL16, FBXL17, FBXL18, FBXL19, FBXL2, FBXL20, FBXL22, FBXL3, FBXL4,
FBXL5, FBXL6, FBXL7, FBXL8, FBXL9P, FBXO10, FBXO11, FBXO15, FBXO16, FBXO17, FBXO2, FBXO21, FBXO22, FBXO24, FBXO25, FBXO27, FBXO28, FBXO3, FBXO30, FBXO31, FBXO32, FBXO33, FBXO34, FBXO36, FBXO38,
FBXO4, FBXO41, FBXO42, FBXO43, FBXO44, FBXO45, FBXO46, FBXO47, FBXO48, FBXO5, FBXO6, FBXO7, FBXO8, FBXO9, FBXW11, FBXW2, FBXW4, FBXW5, FBXW7, FBXW8, FBXW9, FCF1, FCGR2A, FCGRT, FCHO1,
FCHO2, FCHSD1, FCHSD2, FCSK, FDFT1, FDPS, FDX1, FDX2, FDXACB1, FDXR, FECH, FEM1A, FEM1B, FEM1C, FEN1, FER, FER1L5, FERMT1, FERMT2, FERMT3, FERRY3, FEZ1, FEZ2, FEZF1, FFAR2,
FGD1, FGD4, FGD5, FGD6, FGF11, FGF12, FGF13, FGF2, FGF22, FGF5, FGF9, FGFR1, FGFR1OP2, FGFR3, FGFR4, FGFRL1, FGGY, FGR, FH, FHAD1, FHDC1, FHIP1A, FHIP1B, FHIP2A, FHIP2B,
FHIT, FHL3, FHOD1, FHOD3, FIBCD1, FIBP, FICD, FIG4, FIGN, FIGNL1, FILIP1L, FIMP1, FIP1L1, FIRRM, FIS1, FITM2, FIZ1, FJX1, FKBP10, FKBP11, FKBP14, FKBP15, FKBP1A, FKBP1B, FKBP2,
FKBP3, FKBP4, FKBP5, FKBP7, FKBP8, FKBP9, FKBPL, FKRP, FKTN, FLAD1, FLCN, FLI1, FLII, FLNA, FLNB, FLNC, FLOT1, FLOT2, FLT1, FLT3, FLT3LG, FLT4, FLVCR1, FLVCR2, FLYWCH1,
FLYWCH2, FMC1, FMN1, FMNL1, FMNL2, FMNL3, FMO4, FMO5, FMR1, FMR1NB, FN1, FN3K, FN3KRP, FNBP1, FNBP1L, FNBP4, FNDC10, FNDC11, FNDC3A, FNDC3B, FNDC4, FNDC5, FNIP1, FNIP2, FNTA,
FNTB, FOCAD, FOLH1, FOS, FOSB, FOSL1, FOSL2, FOXA1, FOXA2, FOXA3, FOXB1, FOXC1, FOXD1, FOXD3, FOXE3, FOXF1, FOXJ1, FOXJ2, FOXJ3, FOXK1, FOXK2, FOXL1, FOXL2, FOXL2NB, FOXM1,
FOXN2, FOXN3, FOXN4, FOXO1, FOXO3, FOXO4, FOXO6, FOXP1, FOXP2, FOXP4, FOXRED1, FOXRED2, FPGS, FPGT, FRA10AC1, FRAS1, FRAT1, FRAT2, FREM2, FRG1, FRMD4A, FRMD4B, FRMD5, FRMD6, FRMD8,
FRMPD1, FRRS1, FRS2, FRS3, FRY, FRYL, FSAF1, FSBP, FSCN1, FSCN2, FSCN3, FSD1, FSD1L, FSIP1, FSIP2, FST, FSTL3, FSTL4, FTCD, FTCDNL1, FTH1, FTL, FTO, FTSJ1, FTSJ3,
FUBP1, FUBP3, FUCA1, FUCA2, FUNDC1, FUNDC2, FUOM, FURIN, FUS, FUT2, FUT4, FUT8, FUT9, FUZ, FXN, FXR1, FXR2, FXYD2, FXYD3, FXYD4, FXYD5, FXYD6, FXYD7, FYB1, FYB2,
FYCO1, FYN, FYRD1, FYTTD1, FZD1, FZD2, FZD3, FZD4, FZD5, FZD6, FZD7, FZD8, FZD9, FZR1, G0S2, G2E3, G3BP1, G3BP2, G6PC3, G6PD, GAA, GAB1, GAB2, GAB3, GAB4,
GABARAP, GABARAPL1, GABARAPL2, GABBR1, GABBR2, GABPA, GABPB1, GABPB2, GABRB2, GABRB3, GABRE, GABRQ, GAD1, GADD45A, GADD45B, GADD45G, GADD45GIP1, GAK, GAL, GAL3ST1, GAL3ST3, GAL3ST4, GALC, GALE, GALK1,
GALK2, GALM, GALNS, GALNT1, GALNT10, GALNT11, GALNT12, GALNT14, GALNT18, GALNT2, GALNT3, GALNT4, GALNT6, GALNT7, GALNT8, GALNT9, GALNTL5, GALNTL6, GALR3, GALT, GAMT, GAN, GANAB, GANC, GAPDH,
GAPVD1, GAR1, GAREM1, GAREM2, GARIN5A, GARNL3, GARRE1, GARS1, GART, GAS1, GAS2, GAS2L1, GAS2L3, GAS6, GASK1A, GASK1B, GAST, GATA1, GATA2, GATA3, GATA4, GATA5, GATA6, GATAD1, GATAD2A,
GATAD2B, GATB, GATC, GATD1, GATD3, GATD3B, GATM, GBA1, GBA2, GBF1, GBGT1, GBX1, GBX2, GCA, GCAT, GCC1, GCC2, GCDH, GCFC2, GCGR, GCH1, GCHFR, GCK, GCLC, GCLM,
GCN1, GCNT1, GCNT2, GCNT3, GCSH, GDA, GDAP1, GDAP1L1, GDAP2, GDE1, GDF1, GDF11, GDF15, GDF5, GDF6, GDF9, GDI1, GDI2, GDNF, GDPD1, GDPD4, GDPD5, GDPGP1, GEM, GEMIN2,
GEMIN4, GEMIN5, GEMIN6, GEMIN7, GEMIN8, GEN1, GET1, GET3, GET4, GFAP, GFER, GFI1B, GFM1, GFM2, GFOD1, GFOD2, GFPT1, GFPT2, GFRA1, GFRA3, GFRA4, GFUS, GFY, GGA1, GGA2,
GGA3, GGACT, GGCT, GGCX, GGH, GGN, GGNBP2, GGPS1, GGT1, GGT2P, GGT6, GGT7, GHDC, GHR, GHRHR, GHRL, GID4, GID8, GIGYF2, GIN1, GINS1, GINS2, GINS3, GINS4, GIPC1,
GIPC2, GIPC3, GIPR, GIT1, GIT2, GJA3, GJC1, GJC2, GJC3, GJD2, GK, GK5, GKAP1, GLA, GLB1, GLB1L, GLB1L2, GLB1L3, GLCCI1, GLCE, GLDC, GLE1, GLG1, GLI1, GLI3,
GLI4, GLIPR1L2, GLIPR2, GLIS2, GLMN, GLMP, GLO1, GLOD4, GLP2R, GLRX, GLRX2, GLRX3, GLRX5, GLS, GLS2, GLT8D1, GLT8D2, GLTP, GLUD1, GLUD2, GLUL, GLYATL1, GLYCTK, GLYR1, GM2A,
GMCL1, GMDS, GMEB1, GMEB2, GMFB, GMFG, GMIP, GMNC, GMNN, GMPPA, GMPPB, GMPR, GMPR2, GMPS, GNA11, GNA12, GNA13, GNA14, GNAI1, GNAI2, GNAI3, GNAL, GNAO1, GNAQ, GNAS,
GNAT2, GNB1, GNB1L, GNB2, GNB4, GNB5, GNE, GNG12, GNG13, GNG5, GNG7, GNGT1, GNGT2, GNL1, GNL2, GNL3, GNL3L, GNLY, GNMT, GNPAT, GNPDA1, GNPDA2, GNPNAT1, GNPTAB, GNPTG,
GNRH2, GNS, GOLGA1, GOLGA2, GOLGA3, GOLGA4, GOLGA5, GOLGA6A, GOLGA7, GOLGA8A, GOLGA8B, GOLGB1, GOLIM4, GOLM1, GOLM2, GOLPH3, GOLPH3L, GOLT1A, GOLT1B, GON4L, GON7, GOPC, GORAB, GORASP1, GORASP2,
GOSR1, GOSR2, GOT1, GOT2, GP6, GPAA1, GPALPP1, GPAM, GPANK1, GPAT3, GPAT4, GPATCH11, GPATCH2, GPATCH2L, GPATCH3, GPATCH4, GPATCH8, GPBP1, GPBP1L1, GPC1, GPC2, GPC4, GPC5, GPCPD1, GPD1,
GPD1L, GPD2, GPER1, GPHN, GPHRA, GPHRB, GPI, GPKOW, GPLD1, GPN1, GPN2, GPN3, GPR101, GPR107, GPR108, GPR132, GPR137, GPR137B, GPR137C, GPR143, GPR146, GPR153, GPR155, GPR157, GPR158,
GPR15LG, GPR160, GPR161, GPR162, GPR17, GPR173, GPR176, GPR180, GPR19, GPR21, GPR3, GPR35, GPR37, GPR37L1, GPR39, GPR50, GPR63, GPR68, GPR85, GPRASP3, GPRC5A, GPRC5B, GPRC5C, GPRIN1, GPS1,
GPS2, GPSM1, GPSM2, GPSM3, GPT2, GPX1, GPX3, GPX4, GPX8, GRAMD1A, GRAMD1B, GRAMD1C, GRAMD2A, GRAMD2B, GRAMD4, GRAP2, GRB10, GRB14, GRB2, GRB7, GREB1, GRHL1, GRHL2, GRHL3, GRHPR,
GRID1, GRID2IP, GRIFIN, GRIK1, GRIK3, GRIK4, GRIN1, GRIN2A, GRIN2C, GRIN3B, GRINA, GRIP2, GRIPAP1, GRK2, GRK3, GRK4, GRK5, GRK6, GRM1, GRM4, GRM7, GRN, GRPEL1, GRPEL2, GRSF1,
GRTP1, GRWD1, GSAP, GSC, GSDMA, GSDMD, GSDME, GSE1, GSK3A, GSK3B, GSKIP, GSN, GSPT1, GSPT2, GSR, GSS, GSTA4, GSTCD, GSTK1, GSTM2, GSTM3, GSTM4, GSTO1, GSTO2, GSTP1,
GSTT4, GSTZ1, GTF2A1, GTF2A1L, GTF2A2, GTF2B, GTF2E1, GTF2E2, GTF2F1, GTF2F2, GTF2H1, GTF2H2C, GTF2H3, GTF2H4, GTF2H5, GTF2I, GTF2IRD1, GTF2IRD2, GTF2IRD2B, GTF3A, GTF3C1, GTF3C2, GTF3C3, GTF3C4, GTF3C5,
GTF3C6, GTPBP1, GTPBP10, GTPBP2, GTPBP3, GTPBP4, GTPBP6, GTPBP8, GTSE1, GTSF1, GUCD1, GUCY1A1, GUCY1A2, GUF1, GUK1, GULP1, GUSB, GVQW3, GXYLT1, GXYLT2, GYG1, GYG2, GYPC, GYS1, GZF1,
H1-10, H1-2, H1-3, H1-4, H1-5, H2AC11, H2AC12, H2AC14, H2AC20, H2AC21, H2AC25, H2AC4, H2AC6, H2AC7, H2AJ, H2AX, H2AZ1, H2AZ2, H2BC11, H2BC12, H2BC13, H2BC14, H2BC15, H2BC17, H2BC18,
H2BC21, H2BC26, H2BC4, H2BC5, H2BC9, H3-3A, H3C1, H3C15, H4C1, H4C7, H6PD, HABP4, HACD1, HACD2, HACD3, HACE1, HACL1, HACL2, HADH, HADHA, HADHB, HAGH, HAGHL, HAMP, HAND2,
HAP1, HAPLN1, HAPLN2, HAPLN3, HAPLN4, HAPSTR1, HARBI1, HARS1, HARS2, HAS1, HASPIN, HAT1, HAUS1, HAUS2, HAUS3, HAUS4, HAUS5, HAUS7, HAUS8, HAVCR2, HAX1, HBA1, HBE1, HBEGF, HBG1,
HBG2, HBM, HBP1, HBQ1, HBS1L, HBZ, HCAR1, HCCS, HCFC1, HCFC1R1, HCFC2, HCLS1, HCN2, HCN3, HCRTR1, HDAC1, HDAC10, HDAC11, HDAC2, HDAC3, HDAC4, HDAC5, HDAC6, HDAC7, HDAC8,
HDAC9, HDDC2, HDDC3, HDGF, HDGFL2, HDGFL3, HDHD2, HDHD3, HDHD5, HDIP1, HDLBP, HEATR1, HEATR3, HEATR4, HEATR5A, HEATR5B, HEATR6, HEBP1, HEBP2, HECA, HECTD1, HECTD2, HECTD3, HECTD4, HECW1,
HEG1, HELB, HELLS, HELQ, HELZ, HELZ2, HEMK1, HEMK2, HENMT1, HEPACAM2, HEPH, HERC1, HERC3, HERC4, HERC5, HERC6, HERPUD1, HERPUD2, HES1, HES2, HES4, HES5, HES6, HES7, HEXA,
HEXB, HEXD, HEXIM1, HEXIM2, HEY1, HEY2, HEYL, HFE, HFM1, HGFAC, HGH1, HGS, HGSNAT, HHAT, HHATL, HHEX, HHIP, HIBADH, HIBCH, HIC1, HIC2, HID1, HIF1A, HIF1AN, HIF3A,
HIGD1A, HIGD1C, HIGD2A, HIGD2B, HIKESHI, HILPDA, HINFP, HINT1, HINT2, HINT3, HIP1, HIP1R, HIPK1, HIPK2, HIPK3, HIRA, HIRIP3, HIVEP1, HIVEP3, HJURP, HJV, HK1, HK2, HK3, HLA-A,
HLA-B, HLA-C, HLA-DMA, HLA-DPA1, HLA-DPB1, HLA-F, HLCS, HLF, HLTF, HLX, HM13, HMBOX1, HMBS, HMCES, HMCN1, HMG20A, HMG20B, HMGA1, HMGA2, HMGB1, HMGB2, HMGB3, HMGCL, HMGCLL1, HMGCR,
HMGCS1, HMGN1, HMGN2, HMGN3, HMGN4, HMGN5, HMGXB3, HMGXB4, HMMR, HMOX1, HMOX2, HMX2, HMX3, HNF4G, HNRNPA0, HNRNPA1, HNRNPA2B1, HNRNPA3, HNRNPAB, HNRNPC, HNRNPD, HNRNPDL, HNRNPF, HNRNPH1, HNRNPH2,
HNRNPH3, HNRNPK, HNRNPL, HNRNPLL, HNRNPM, HNRNPR, HNRNPU, HNRNPUL1, HNRNPUL2, HNRNPUL2-BSCL2, HOGA1, HOMER1, HOMER2, HOMER3, HOMEZ, HOOK1, HOOK2, HOOK3, HOXA1, HOXA10, HOXA13, HOXA3, HOXA4, HOXA5, HOXA6,
HOXA9, HOXB13, HOXB2, HOXB3, HOXB4, HOXB6, HOXB7, HOXB9, HOXC10, HOXC11, HOXC13, HOXC4, HOXC6, HOXC9, HOXD8, HOXD9, HP1BP3, HPCA, HPCAL1, HPCAL4, HPD, HPDL, HPF1, HPGD, HPRT1,
HPS1, HPS3, HPS4, HPS5, HPS6, HPSE, HPSE2, HR, HRAS, HRC, HRCT1, HRK, HROB, HS1BP3, HS2ST1, HS3ST3A1, HS3ST3B1, HS3ST6, HS6ST1, HS6ST3, HSBP1, HSCB, HSD11B1L, HSD11B2, HSD17B10,
HSD17B11, HSD17B12, HSD17B3, HSD17B4, HSD17B6, HSD17B7, HSD17B8, HSD3B7, HSDL1, HSDL2, HSF1, HSF2, HSF2BP, HSF4, HSP90AA1, HSP90AB1, HSP90B1, HSPA12A, HSPA13, HSPA14, HSPA1A, HSPA1B, HSPA1L, HSPA2, HSPA4,
HSPA4L, HSPA5, HSPA6, HSPA8, HSPA9, HSPB1, HSPB6, HSPB7, HSPB8, HSPB9, HSPBAP1, HSPBP1, HSPD1, HSPE1, HSPE1-MOB4, HSPG2, HSPH1, HTATIP2, HTATSF1, HTD2, HTR3A, HTR6, HTR7, HTRA2, HTRA4,
HTT, HUNK, HUS1, HUWE1, HVCN1, HYAL1, HYAL2, HYAL3, HYCC1, HYCC2, HYI, HYKK, HYLS1, HYOU1, HYPK, IAH1, IARS1, IARS2, IBA57, IBTK, ICA1, ICA1L, ICAM1, ICAM2, ICAM3,
ICAM4, ICAM5, ICE1, ICE2, ICMT, ID1, ID2, ID3, ID4, IDE, IDH1, IDH2, IDH3A, IDH3B, IDH3G, IDI1, IDNK, IDS, IDUA, IER2, IER3, IER3IP1, IER5, IER5L, IFFO1,
IFFO2, IFI27L1, IFI27L2, IFI30, IFI35, IFI6, IFIH1, IFIT1, IFIT5, IFITM1, IFITM2, IFITM3, IFNAR1, IFNAR2, IFNGR1, IFNGR2, IFRD1, IFRD2, IFT122, IFT140, IFT172, IFT20, IFT22, IFT25, IFT27,
IFT38, IFT43, IFT46, IFT52, IFT54, IFT56, IFT57, IFT70A, IFT70B, IFT74, IFT80, IFT81, IFT88, IFTAP, IGBP1, IGDCC3, IGDCC4, IGF1R, IGF2BP1, IGF2BP2, IGF2BP3, IGF2R, IGFALS, IGFBP2, IGFBP3,
IGFBP4, IGFBP5, IGFBP6, IGFBP7, IGFL4, IGFLR1, IGHA1, IGHD5-12, IGHE, IGHMBP2, IGLL1, IGLV1-44, IGLV1-47, IGLV11-55, IGLV2-14, IGLV2-33, IGLV3-12, IGLV4-60, IGLV5-37, IGLV5-45, IGLV6-57, IGLV7-43, IGSF1, IGSF11, IGSF3,
IGSF8, IGSF9, IGSF9B, IK, IKBIP, IKBKB, IKBKE, IKBKG, IKZF1, IKZF2, IKZF3, IKZF4, IKZF5, IL10RA, IL10RB, IL11, IL11RA, IL12B, IL12RB1, IL13RA1, IL15, IL15RA, IL17D, IL17RA, IL17RB,
IL17RC, IL17RD, IL17RE, IL18, IL18R1, IL1B, IL1R1, IL1RAP, IL20RA, IL21R, IL23A, IL27RA, IL2RB, IL38, IL40, IL4I1, IL4R, IL5, IL5RA, IL6, IL6R, IL6ST, ILDR1, ILDR2, ILF2,
ILF3, ILK, ILKAP, ILRUN, IMMP1L, IMMP2L, IMMT, IMP3, IMP4, IMPA1, IMPA2, IMPACT, IMPDH1, IMPDH2, INAFM1, INAVA, INCA1, INCENP, INF2, ING1, ING2, ING3, ING4, ING5, INHA,
INHBA, INHBE, INIP, INKA1, INKA2, INMT, INMT-MINDY4, INO80, INO80B, INO80B-WBP1, INO80C, INO80D, INO80E, INPP1, INPP4A, INPP4B, INPP5A, INPP5B, INPP5D, INPP5E, INPP5F, INPP5J, INPP5K, INPPL1, INSIG1,
INSIG2, INSM2, INSR, INSRR, INTS1, INTS10, INTS11, INTS12, INTS13, INTS14, INTS15, INTS2, INTS3, INTS4, INTS5, INTS6, INTS6L, INTS7, INTS8, INTS9, INTU, INVS, IP6K1, IP6K2, IPMK,
IPO11, IPO13, IPO4, IPO5, IPO7, IPO8, IPPK, IQANK1, IQCB1, IQCC, IQCE, IQCH, IQCK, IQCN, IQGAP1, IQGAP2, IQGAP3, IQSEC1, IQSEC2, IQSEC3, IQUB, IRAK1, IRAK1BP1, IRAK2, IRAK4,
IREB2, IRF1, IRF2, IRF2BP1, IRF2BP2, IRF2BPL, IRF3, IRF5, IRF6, IRF7, IRF9, IRGM, IRGQ, IRS1, IRS2, IRX2, IRX2-DT, IRX3, IRX4, IRX5, ISCA1, ISCA2, ISCU, ISG15, ISG20,
ISG20L2, ISL1, ISL2, ISLR2, ISM1, ISOC1, ISOC2, IST1, ISY1, ISYNA1, ITCH, ITFG1, ITFG2, ITGA1, ITGA11, ITGA2, ITGA2B, ITGA3, ITGA4, ITGA5, ITGA6, ITGA7, ITGA9, ITGAE, ITGAL,
ITGAM, ITGAV, ITGB1, ITGB1BP1, ITGB2, ITGB3, ITGB3BP, ITGB4, ITGB5, ITGB8, ITIH1, ITIH6, ITK, ITM2A, ITM2B, ITM2C, ITPA, ITPK1, ITPKA, ITPKB, ITPKC, ITPR1, ITPR2, ITPR3, ITPRID2,
ITPRIP, ITPRIPL1, ITPRIPL2, ITSN1, ITSN2, IVD, IVNS1ABP, IWS1, IZUMO1, IZUMO2, IZUMO4, JADE1, JADE2, JADE3, JAG1, JAG2, JAGN1, JAK1, JAK2, JAKMIP3, JAM3, JARID2, JAZF1, JDP2, JKAMP,
JMJD1C, JMJD4, JMJD6, JMJD7, JMJD8, JMY, JOSD1, JOSD2, JPH1, JPH2, JPH3, JPT1, JPT2, JRK, JRKL, JSRP1, JTB, JUN, JUNB, JUND, JUP, KALRN, KANK1, KANK2, KANK3,
KANSL1, KANSL1L, KANSL2, KANSL3, KANTR, KARS1, KASH5, KAT14, KAT2A, KAT2B, KAT5, KAT6A, KAT6B, KAT7, KAT8, KATNA1, KATNAL1, KATNAL2, KATNB1, KATNBL1, KATNIP, KAZALD1, KAZN, KBTBD2, KBTBD3,
KBTBD4, KBTBD6, KBTBD7, KBTBD8, KCMF1, KCNA6, KCNA7, KCNAB1, KCNAB2, KCNC3, KCNC4, KCND2, KCND3, KCNE3, KCNG1, KCNG3, KCNH1, KCNH2, KCNH3, KCNH4, KCNH5, KCNH6, KCNH8, KCNIP2, KCNIP3,
KCNJ10, KCNJ11, KCNJ2, KCNJ3, KCNJ4, KCNJ6, KCNJ8, KCNK1, KCNK15, KCNK4, KCNK5, KCNK6, KCNK7, KCNMB4, KCNN1, KCNN2, KCNN3, KCNN4, KCNQ2, KCNQ4, KCNS1, KCNS3, KCNT1, KCNV1, KCP,
KCTD1, KCTD10, KCTD11, KCTD13, KCTD14, KCTD15, KCTD16, KCTD17, KCTD18, KCTD19, KCTD2, KCTD20, KCTD21, KCTD3, KCTD5, KCTD6, KCTD7, KCTD9, KDELR1, KDELR2, KDELR3, KDF1, KDM1A, KDM1B, KDM2A,
KDM2B, KDM3A, KDM4A, KDM4B, KDM4C, KDM4D, KDM5A, KDM5B, KDM5C, KDM6A, KDM6B, KDM7A, KDM8, KDSR, KEAP1, KEL, KGD4, KHDC1, KHDC4, KHDRBS1, KHDRBS3, KHK, KHNYN, KHSRP, KIAA0040,
KIAA0232, KIAA0319L, KIAA0513, KIAA0586, KIAA0753, KIAA0825, KIAA0930, KIAA1143, KIAA1191, KIAA1210, KIAA1217, KIAA1328, KIAA1549, KIAA1586, KIAA1671, KIAA1755, KIAA1958, KIAA2013, KICS2, KIDINS220, KIF11, KIF12, KIF13A, KIF13B, KIF14,
KIF15, KIF16B, KIF17, KIF18A, KIF18B, KIF19, KIF1A, KIF1B, KIF1C, KIF20A, KIF20B, KIF21A, KIF21B, KIF22, KIF23, KIF26A, KIF27, KIF2A, KIF2C, KIF3A, KIF3B, KIF3C, KIF4A, KIF5A, KIF5B,
KIF6, KIF7, KIF9, KIFAP3, KIFBP, KIFC1, KIFC2, KIFC3, KIN, KISS1, KISS1R, KIT, KITLG, KIZ, KLC1, KLC2, KLC3, KLC4, KLF1, KLF10, KLF11, KLF13, KLF14, KLF15, KLF16,
KLF17, KLF2, KLF3, KLF4, KLF5, KLF6, KLF7, KLHDC1, KLHDC10, KLHDC2, KLHDC3, KLHDC4, KLHDC7A, KLHDC8A, KLHDC8B, KLHDC9, KLHL11, KLHL12, KLHL13, KLHL17, KLHL18, KLHL2, KLHL20, KLHL21, KLHL22,
KLHL23, KLHL24, KLHL25, KLHL26, KLHL27, KLHL28, KLHL3, KLHL30, KLHL32, KLHL35, KLHL36, KLHL42, KLHL5, KLHL6, KLHL7, KLHL8, KLHL9, KLK1, KLK10, KLK11, KLK13, KLK15, KLK2, KLK4, KLK8,
KLK9, KLLN, KLRG1, KLRG2, KMT2A, KMT2B, KMT2C, KMT2D, KMT2E, KMT5A, KMT5B, KMT5C, KNCN, KNL1, KNOP1, KNSTRN, KNTC1, KPNA1, KPNA2, KPNA3, KPNA4, KPNA5, KPNA6, KPNA7, KPNB1,
KPTN, KRABD2, KRABD3, KRABD4, KRABD5, KRAS, KRCC1, KREMEN1, KREMEN2, KRI1, KRIT1, KRR1, KRT10, KRT10-AS1, KRT13, KRT14, KRT15, KRT16, KRT18, KRT19, KRT23, KRT38, KRT4, KRT73, KRT78,
KRT79, KRT8, KRT80, KRT85, KRT9, KRTAP10-6, KRTAP29-1, KRTAP5-1, KRTCAP2, KRTDAP, KSR1, KSR2, KTI12, KTN1, KXD1, KYAT1, KYAT3, L1CAM, L2HGDH, L3HYPDH, L3MBTL1, L3MBTL2, L3MBTL3, LACC1, LACTB,
LACTB2, LAGE3, LAMA1, LAMA3, LAMA5, LAMB1, LAMB2, LAMC1, LAMC2, LAMP1, LAMP2, LAMP3, LAMTOR1, LAMTOR2, LAMTOR3, LAMTOR4, LAMTOR5, LANCL1, LANCL2, LANCL3, LAP3, LAPTM4A, LAPTM4B, LAPTM5, LARGE1,
LARGE2, LARP1, LARP1B, LARP4, LARP4B, LARP7, LARS1, LARS2, LAS1L, LASP1, LAT, LATS1, LATS2, LBH, LBHD1, LBR, LBX2, LCA5, LCA5L, LCE1C, LCK, LCLAT1, LCMT1, LCMT2, LCN12,
LCN15, LCN2, LCN6, LCOR, LCORL, LCP1, LCP2, LDAF1, LDAH, LDB1, LDHA, LDHAL6A, LDHB, LDHD, LDLR, LDLRAD2, LDLRAD3, LDLRAD4, LDLRAP1, LDOC1, LEAP2, LEF1, LEFTY1, LEFTY2, LEKR1,
LEMD1, LEMD2, LEMD3, LENG1, LENG8, LEO1, LEPR, LEPROT, LEPROTL1, LETM1, LETM2, LETMD1, LFNG, LGALS1, LGALS12, LGALS3, LGALS3BP, LGALS8, LGALSL, LGI2, LGI4, LGMN, LGR4, LGR5, LGR6,
LHB, LHFPL2, LHFPL4, LHFPL5, LHFPL6, LHPP, LHX1, LHX2, LHX4, LHX6, LIAS, LIAT1, LIFR, LIG1, LIG3, LIG4, LILRB2, LILRB4, LILRB5, LIM2, LIMA1, LIMCH1, LIMD1, LIMD2, LIME1,
LIMK1, LIMK2, LIMS1, LIN28B, LIN37, LIN52, LIN54, LIN7A, LIN7B, LIN7C, LIN9, LINC02693, LINC02914, LINC03040, LINGO1, LINS1, LIPA, LIPE, LIPG, LIPT1, LIPT2, LITAF, LIX1L, LLGL1, LLGL2,
LLPH, LMAN1, LMAN1L, LMAN2, LMAN2L, LMBR1, LMBR1L, LMBRD1, LMBRD2, LMCD1, LMF1, LMF2, LMLN, LMNA, LMNB1, LMNB2, LMNTD1, LMNTD2, LMO2, LMO4, LMO7, LMOD1, LMTK1, LMTK2, LMTK3,
LMX1B, LNP1, LNPEP, LNPK, LNX1, LNX2, LOC102724159, LOC102724594, LOC400499, LOC441493, LOC730098, LONP1, LONP2, LONRF1, LONRF3, LOX, LOXL2, LOXL3, LOXL4, LPAR5, LPCAT1, LPCAT2, LPCAT3, LPCAT4, LPGAT1,
LPIN1, LPIN2, LPIN3, LPL, LPO, LPP, LPXN, LRAT, LRATD1, LRATD2, LRBA, LRCH1, LRCH3, LRCH4, LRFN3, LRFN4, LRG1, LRGUK, LRIF1, LRIG1, LRIG2, LRIG3, LRP1, LRP10, LRP11,
LRP12, LRP2BP, LRP3, LRP4, LRP5, LRP5L, LRP6, LRP8, LRPAP1, LRPPRC, LRR1, LRRC1, LRRC14, LRRC15, LRRC2, LRRC20, LRRC23, LRRC24, LRRC25, LRRC27, LRRC28, LRRC3, LRRC32, LRRC36, LRRC37A3,
LRRC37B, LRRC40, LRRC41, LRRC42, LRRC43, LRRC45, LRRC46, LRRC47, LRRC49, LRRC4B, LRRC4C, LRRC52, LRRC56, LRRC57, LRRC58, LRRC59, LRRC61, LRRC63, LRRC7, LRRC71, LRRC73, LRRC74B, LRRC75A, LRRC75B, LRRC8A,
LRRC8B, LRRC8C, LRRC8D, LRRC8E, LRRCC1, LRRFIP1, LRRFIP2, LRRIQ3, LRRK1, LRRK2, LRRN4, LRRN4CL, LRSAM1, LRTOMT, LRWD1, LSG1, LSM1, LSM10, LSM11, LSM12, LSM14A, LSM14B, LSM2, LSM4, LSM5,
LSM6, LSM7, LSM8, LSP1, LSR, LSS, LST1, LTA4H, LTAP1, LTB, LTB4R2, LTBP1, LTBP2, LTBP3, LTBP4, LTBR, LTC4S, LTF, LTN1, LTO1, LTV1, LUC7L, LUC7L2, LUC7L3, LURAP1,
LUZP1, LXN, LY6E, LY6G5C, LY6G6F, LY6H, LY6K, LYAR, LYL1, LYN, LYNX1, LYPD3, LYPD4, LYPD5, LYPD6, LYPLA1, LYPLA2, LYPLAL1, LYRM1, LYRM2, LYRM4, LYRM7, LYRM9, LYSET, LYSMD1,
LYSMD2, LYSMD3, LYSMD4, LYST, LYZ, LZIC, LZTFL1, LZTR1, LZTS1, LZTS2, LZTS3, M6PR, MACC1, MACF1, MACIR, MACO1, MACROD1, MACROD2, MACROH2A1, MACROH2A2, MAD1L1, MAD2L1, MAD2L1BP, MAD2L2, MADCAM1,
MADD, MAEA, MAEL, MAF1, MAFA, MAFB, MAFF, MAFG, MAFK, MAGEA1, MAGEA12, MAGEA8, MAGEB1, MAGEB2, MAGEC1, MAGEC2, MAGED2, MAGEF1, MAGEH1, MAGI1, MAGI3, MAGIX, MAGOH, MAGOHB, MAGT1,
MAIP1, MAJIN, MAK, MAK16, MAL2, MALSU1, MALT1, MAMDC4, MAML1, MAML2, MAML3, MAMLD1, MAN1A1, MAN1A2, MAN1B1, MAN1C1, MAN2A1, MAN2A2, MAN2B1, MAN2B2, MAN2C1, MANBA, MANBAL, MANEA, MANEAL,
MANF, MANSC1, MAOA, MAP1A, MAP1B, MAP1LC3B, MAP1LC3B2, MAP1S, MAP2, MAP2K1, MAP2K2, MAP2K3, MAP2K4, MAP2K5, MAP2K6, MAP2K7, MAP3K1, MAP3K10, MAP3K11, MAP3K12, MAP3K13, MAP3K14, MAP3K2, MAP3K20, MAP3K21,
MAP3K3, MAP3K4, MAP3K5, MAP3K6, MAP3K7, MAP3K7CL, MAP3K8, MAP3K9, MAP4, MAP4K1, MAP4K2, MAP4K3, MAP4K4, MAP4K5, MAP6, MAP6D1, MAP7, MAP7D1, MAP7D3, MAP9, MAPDA, MAPK1, MAPK10, MAPK11, MAPK12,
MAPK14, MAPK15, MAPK1IP1L, MAPK3, MAPK4, MAPK6, MAPK7, MAPK8, MAPK8IP1, MAPK8IP2, MAPK8IP3, MAPK9, MAPKAP1, MAPKAPK2, MAPKAPK3, MAPKAPK5, MAPKBP1, MAPRE1, MAPRE2, MAPRE3, MAPT, MARCHF10, MARCHF2, MARCHF3, MARCHF5,
MARCHF6, MARCHF7, MARCHF8, MARCHF9, MARCKS, MARCKSL1, MARF1, MARK1, MARK2, MARK3, MARK4, MARS1, MARS2, MARVELD1, MARVELD2, MARVELD3, MASP2, MAST1, MAST2, MAST3, MAST4, MASTL, MAT2A, MAT2B, MATCAP1,
MATCAP2, MATK, MATN2, MATN3, MATR3, MAU2, MAVS, MAX, MAZ, MB, MB21D2, MBD1, MBD2, MBD3, MBD3L1, MBD4, MBD5, MBD6, MBIP, MBLAC2, MBNL1, MBNL2, MBNL3, MBOAT1, MBOAT2,
MBOAT7, MBP, MBTD1, MBTPS1, MBTPS2, MC1R, MCAM, MCAT, MCC, MCCC1, MCCC2, MCEE, MCF2, MCF2L, MCF2L2, MCFD2, MCIDAS, MCL1, MCM10, MCM2, MCM3, MCM3AP, MCM4, MCM5, MCM6,
MCM7, MCM8, MCM9, MCMBP, MCOLN1, MCOLN2, MCOLN3, MCPH1, MCRIP1, MCRIP2, MCRS1, MCTP1, MCTP2, MCTS1, MCU, MCUB, MCUR1, MDC1, MDFIC, MDGA1, MDGA2, MDH1, MDH1B, MDH2, MDK,
MDM2, MDM4, MDN1, MDP1, MDS2, ME1, ME2, ME3, MEA1, MEAF6, MEAK7, MECOM, MECP2, MECR, MED1, MED10, MED11, MED12, MED12L, MED13, MED13L, MED14, MED15, MED16, MED17,
MED18, MED19, MED20, MED21, MED22, MED23, MED24, MED25, MED26, MED27, MED28, MED29, MED30, MED31, MED4, MED6, MED7, MED8, MED9, MEF2A, MEF2B, MEF2C, MEF2D, MEGF10, MEGF6,
MEGF8, MEGF9, MEI1, MEIG1, MEIKIN, MEIOB, MEIS1, MEIS2, MEIS3, MELK, MELTF, MEMO1, MEN1, MEOX1, MEPCE, MERTK, MESD, MESP2, MEST, MET, METAP1, METAP1D, METAP2, METRN, METRNL,
METTL1, METTL13, METTL14, METTL15, METTL16, METTL17, METTL18, METTL21A, METTL22, METTL23, METTL25, METTL25B, METTL26, METTL27, METTL2A, METTL2B, METTL3, METTL4, METTL5, METTL6, METTL8, METTL9, MEX3A, MEX3B, MEX3C,
MEX3D, MFAP1, MFAP3, MFAP3L, MFF, MFGE8, MFHAS1, MFN1, MFN2, MFRP, MFSD1, MFSD11, MFSD12, MFSD2A, MFSD2B, MFSD6, MFSD8, MGA, MGAT1, MGAT2, MGAT3, MGAT4A, MGAT4B, MGAT5, MGAT5B,
MGME1, MGMT, MGRN1, MGST1, MGST2, MGST3, MIA, MIA-RAB4B, MIA2, MIA3, MIB1, MIB2, MICAL1, MICAL2, MICAL3, MICALL1, MICALL2, MICB, MICOS10, MICOS10-NBL1, MICOS13, MICU1, MICU2, MICU3, MID1,
MID1IP1, MID2, MIDEAS, MIDN, MIEF1, MIEF2, MIEN1, MIER1, MIER2, MIER3, MIF, MIF4GD, MIGA1, MIGA2, MIIP, MILR1, MIMS1, MIMS2, MINDY1, MINDY2, MINDY3, MINDY4, MINDY4B, MINK1, MINPP1,
MIOS, MIOX, MIP, MIPEP, MIPOL1, MIR1915HG, MIR9-1HG, MIS12, MIS18A, MIS18BP1, MISFA, MISO1, MISP, MISP3, MITD1, MITF, MIX23, MIXL1, MKI67, MKKS, MKLN1, MKNK1, MKNK2, MKRN1, MKRN2,
MKRN2OS, MKRN3, MKS1, MLEC, MLF1, MLF2, MLH1, MLH3, MLKL, MLLT1, MLLT10, MLLT3, MLLT6, MLN, MLNR, MLPH, MLST8, MLX, MLXIP, MLXIPL, MLYCD, MMAB, MMACHC, MMADHC, MMD,
MMEL1, MMGT1, MMP11, MMP15, MMP16, MMP17, MMP24OS, MMP25, MMP28, MMP9, MMRN2, MMS19, MMS22L, MMUT, MN1, MNAT1, MND1, MNMIP1, MNS1, MNT, MNX1, MOAP1, MOB1A, MOB1B, MOB2,
MOB3A, MOB3B, MOB3C, MOB4, MOCOS, MOCS1, MOCS2, MOCS3, MOGAT2, MOGS, MOK, MON1A, MON1B, MON2, MORC2, MORC3, MORC4, MORF4L1, MORF4L2, MORN1, MORN2, MORN3, MORN4, MORN5, MOSMO,
MOSPD1, MOSPD2, MOSPD3, MOV10, MOV10L1, MPC1, MPC2, MPDU1, MPDZ, MPG, MPHOSPH10, MPHOSPH6, MPHOSPH8, MPHOSPH9, MPI, MPLKIP, MPND, MPO, MPP1, MPP2, MPP3, MPPE1, MPRIP, MPST, MPV17,
MPV17L, MPV17L2, MPZ, MPZL1, MPZL2, MPZL3, MR1, MRAP2, MRAS, MRC2, MRE11, MREG, MRFAP1, MRFAP1L1, MRGBP, MRGPRF, MRI1, MRM1, MRM2, MRM3, MRNIP, MRO, MROH1, MROH6, MROH8,
MRPL1, MRPL10, MRPL11, MRPL12, MRPL13, MRPL14, MRPL15, MRPL16, MRPL17, MRPL18, MRPL19, MRPL2, MRPL20, MRPL21, MRPL22, MRPL24, MRPL27, MRPL28, MRPL3, MRPL30, MRPL32, MRPL33, MRPL34, MRPL35, MRPL36,
MRPL37, MRPL38, MRPL39, MRPL4, MRPL40, MRPL41, MRPL42, MRPL43, MRPL44, MRPL45, MRPL46, MRPL47, MRPL48, MRPL49, MRPL50, MRPL51, MRPL52, MRPL53, MRPL54, MRPL55, MRPL57, MRPL58, MRPL9, MRPS10, MRPS11,
MRPS12, MRPS14, MRPS15, MRPS16, MRPS17, MRPS18A, MRPS18B, MRPS18C, MRPS2, MRPS21, MRPS22, MRPS23, MRPS24, MRPS25, MRPS26, MRPS27, MRPS28, MRPS30, MRPS31, MRPS33, MRPS34, MRPS35, MRPS5, MRPS6, MRPS7,
MRPS9, MRRF, MRS2, MRTFA, MRTFB, MRTO4, MS4A13, MSANTD1, MSANTD2, MSANTD3, MSANTD4, MSH2, MSH3, MSH5, MSH6, MSI1, MSI2, MSL1, MSL2, MSL3, MSLN, MSMO1, MSMP, MSN, MSRA

Transcription factor: NELFE (negative elongation factor complex member E)
